Relations of Homo sapiens TOR1AIP1 in curated interaction databases, through Pathway Commons

TOR1AIP1 interacts with ADPGK (BioGRID) [PMID 33961781]; AGGF1 (IntAct) [PMID 32814053]; AIFM1 (IntAct/BioGRID) [PMID 26496610, 28514442, 29568061, 33961781]; AK2 (BioGRID) [PMID 33961781]; AKAP1 (BioGRID) [PMID 34079125]; ARF6 (BioGRID) [PMID 34079125, 35844135]; ARHGEF4 (BioGRID) [PMID 32203420]; ARL5A (BioGRID) [PMID 35844135]; ATG4C (BioGRID) [PMID 33961781]; ATG9A (BioGRID) [PMID 34369648]; ATP2A1 (BioGRID) [PMID 34079125]; AXL (IntAct/BioGRID) [PMID 35022314, 35384245]; B3GAT1 (BioGRID) [PMID 34079125]; BCAP31 (BioGRID) [PMID 34079125]; BIRC3 (BioGRID) [PMID 30948266]; BRWD1 (IntAct) [PMID 32814053]; C9orf78 (BioGRID) [PMID 35241646]; CA10 (IntAct/BioGRID) [PMID 26186194, 28514442, 33961781]; CA9 (BioGRID) [PMID 28692057]; CALR3 (BioGRID) [PMID 34079125]; CALU (BioGRID) [PMID 34079125]; CANX (IntAct/BioGRID) [PMID 29568061, 35271311]; CBX3 (BioGRID) [PMID 34079125]; CCDC47 (BioGRID) [PMID 35271311]; CCDC6 (BioGRID) [PMID 35384245].
TOR1AIP1 interacts with CCDC8 (BioGRID) [PMID 24711643]; CDC42 (BioGRID) [PMID 31478661, 31871319]; CENPA (BioGRID) [PMID 34079125]; CEP135 (BioGRID) [PMID 34079125]; CFTR (IntAct) [PMID 36012204]; CHCHD3 (IntAct/BioGRID) [PMID 26496610]; CHCHD4 (IntAct/BioGRID) [PMID 26496610, 33961781]; CIT (BioGRID) [PMID 31586073]; CKAP4 (BioGRID) [PMID 34079125]; CLGN (BioGRID) [PMID 33961781]; COPS7A (IntAct/BioGRID) [PMID 26496610]; CSNK2A1 (BioGRID) [PMID 35271311]; CTSB (BioGRID) [PMID 34709727]; CTSS (BioGRID) [PMID 34709727]; CUL4B (BioGRID) [PMID 28225217]; CXADR (BioGRID) [PMID 34079125]; CYP2C9 (BioGRID) [PMID 34079125]; DDOST (BioGRID) [PMID 35271311]; DERL1 (BioGRID) [PMID 34079125]; DHFR2 (BioGRID) [PMID 34079125]; DIRAS3 (BioGRID) [PMID 34079125]; DNAJB11 (BioGRID) [PMID 33957083]; DNAJB6 (BioGRID) [PMID 33957083]; DNAJC1 (BioGRID) [PMID 33957083]; DNAJC16 (BioGRID) [PMID 33957083].
TOR1AIP1 interacts with DNAJC22 (BioGRID) [PMID 33957083]; DNAJC25 (BioGRID) [PMID 33957083]; DNAJC3 (BioGRID) [PMID 33957083]; DOT1L (BioGRID) [PMID 35850772]; DPP4 (BioGRID) [PMID 34709727]; DTX2 (BioGRID) [PMID 35198878]; E2F4 (BioGRID) [PMID 35253629]; EGFR (BioGRID) [PMID 24797263]; EGLN3 (BioGRID) [PMID 26972000]; EIF4G1 (IntAct/BioGRID) [PMID 26496610]; ELAVL1 (BioGRID) [PMID 19322201]; ELOVL5 (BioGRID) [PMID 34079125]; EMC1 (BioGRID) [PMID 27342126]; EMC9 (BioGRID) [PMID 35271311]; EMD (BioGRID) [PMID 34079125]; EPHA10 (IntAct/BioGRID) [PMID 35384245]; EPHA8 (IntAct/BioGRID) [PMID 35384245]; ERGIC1 (BioGRID) [PMID 34079125]; ERGIC2 (BioGRID) [PMID 34079125]; ESR2 (BioGRID) [PMID 29509190]; EVC2 (IntAct/BioGRID) [PMID 26638075]; FBXO2 (BioGRID) [PMID 33961781]; FHIP2A (IntAct) [PMID 34882091]; FKBP8 (BioGRID) [PMID 32877691]; GET4 (BioGRID) [PMID 35831314].
TOR1AIP1 interacts with GJA1 (BioGRID) [PMID 34079125]; GJD3 (BioGRID) [PMID 34079125]; GLT8D1 (BioGRID) [PMID 33961781]; GPX8 (BioGRID) [PMID 33961781]; GTF2IRD1 (IntAct/BioGRID) [PMID 26496610]; GXYLT1 (BioGRID) [PMID 33961781]; H2BC10 (IntAct/BioGRID) [PMID 25281560, 34079125]; H2BC4 (IntAct/BioGRID) [PMID 25281560, 34079125]; H2BC6 (IntAct/BioGRID) [PMID 25281560, 34079125]; H2BC7 (IntAct/BioGRID) [PMID 25281560, 34079125]; H2BC8 (IntAct/BioGRID) [PMID 25281560, 34079125]; H4C1 (BioGRID) [PMID 30804502]; H4C11 (BioGRID) [PMID 30804502]; H4C12 (BioGRID) [PMID 30804502]; H4C13 (BioGRID) [PMID 30804502]; H4C14 (BioGRID) [PMID 30804502]; H4C15 (BioGRID) [PMID 30804502]; H4C16 (BioGRID) [PMID 30804502]; H4C2 (BioGRID) [PMID 30804502]; H4C3 (BioGRID) [PMID 30804502]; H4C4 (BioGRID) [PMID 30804502]; H4C5 (BioGRID) [PMID 30804502]; H4C6 (BioGRID) [PMID 30804502]; H4C8 (BioGRID) [PMID 30804502]; H4C9 (BioGRID) [PMID 30804502].
TOR1AIP1 interacts with HNRNPM (BioGRID) [PMID 22939629]; HPDL (BioGRID) [PMID 22939629]; HRAS (IntAct) [PMID 30194290]; HSCB (IntAct/BioGRID) [PMID 28380382]; HSD17B11 (BioGRID) [PMID 34079125]; HSD3B7 (BioGRID) [PMID 34079125]; HSPA13 (BioGRID) [PMID 33961781]; HSPA1A (BioGRID) [PMID 32687490]; HSPA1B (BioGRID) [PMID 32687490]; HSPA4 (BioGRID) [PMID 35271311]; HSPA5 (BioGRID) [PMID 33957083]; HSPA7 (BioGRID) [PMID 32687490]; HULC (BioGRID) [PMID 32572027]; IFI16 (BioGRID) [PMID 25693804]; IGF1R (IntAct/BioGRID) [PMID 35384245]; INS (BioGRID) [PMID 32457219]; INSR (IntAct/BioGRID) [PMID 35384245]; IPO4 (IntAct/BioGRID) [PMID 26496610]; KLHL15 (IntAct/BioGRID) [PMID 28514442, 33961781]; KRAS (IntAct/BioGRID) [PMID 30194290, 34079125]; LAMP1 (IntAct/BioGRID) [PMID 29568061, 34079125]; LAMP2 (BioGRID) [PMID 34079125]; LAMP3 (BioGRID) [PMID 34079125]; LMAN1 (BioGRID) [PMID 34079125]; LMBR1L (BioGRID) [PMID 31073040].
TOR1AIP1 interacts with LMNA (IntAct/BioGRID/HPRD) [PMID 8324822, 16248985, 22412018, 24623722, 29568061, 32344865 and 1 more]; LMNB1 (BioGRID/HPRD) [PMID 9305626, 34079125]; LNPK (BioGRID) [PMID 34079125]; LRRC59 (BioGRID) [PMID 34079125]; LRRK2 (IntAct) [PMID 24725412, 31046837]; MAD2L1 (IntAct/BioGRID) [PMID 26496610, 33961781]; MAD2L1BP (IntAct/BioGRID) [PMID 28514442, 33961781]; MAGT1 (BioGRID) [PMID 33961781]; MAP2K1 (IntAct/BioGRID) [PMID 31980649]; MAPK6 (IntAct/BioGRID) [PMID 26972000]; MARCKS (BioGRID) [PMID 34079125]; MEN1 (BioGRID) [PMID 35850772]; MREG (IntAct/BioGRID) [PMID 26496610]; NAA40 (BioGRID) [PMID 33916271]; NARF (IntAct/BioGRID) [PMID 26496610]; NCAPD3 (IntAct) [PMID 29028794]; NDUFV1 (BioGRID) [PMID 22939629]; NIT2 (BioGRID) [PMID 22939629]; NRAS (IntAct/BioGRID) [PMID 30194290]; NTRK1 (BioGRID) [PMID 25921289]; NTRK3 (IntAct/BioGRID) [PMID 35384245]; NUP155 (BioGRID) [PMID 34079125]; NUP50 (BioGRID) [PMID 22939629]; OGT (BioGRID) [PMID 32994395]; OST4 (BioGRID) [PMID 35271311].
TOR1AIP1 interacts with OTULINL (BioGRID) [PMID 31056421]; OXCT1 (BioGRID) [PMID 22939629]; PANX1 (BioGRID) [PMID 34079125]; PCM1 (BioGRID) [PMID 35384245]; PDE3A (BioGRID) [PMID 33961781]; PDIA4 (BioGRID) [PMID 34079125]; PDIA5 (BioGRID) [PMID 33961781]; PEAK1 (IntAct/BioGRID) [PMID 26496610]; PIGT (IntAct/BioGRID) [PMID 26496610]; PLEKHA4 (BioGRID) [PMID 31091453]; PPM1A (IntAct/BioGRID) [PMID 26496610]; PPP1CA (BIND/IntAct/BioGRID) [PMID 15231748, 22321011, 24116158]; PPP1CC (IntAct/BioGRID) [PMID 23080069, 24116158, 30344098]; PRKACA (BioGRID) [PMID 33957083]; PRKN (BioGRID) [PMID 35256949]; PSME1 (IntAct) [PMID 32814053]; PTCH1 (BioGRID) [PMID 26186194]; PTPN1 (BioGRID) [PMID 32877691]; PXMP2 (BioGRID) [PMID 34079125]; RAB11A (BioGRID) [PMID 34079125, 37232246]; RAB35 (BioGRID) [PMID 34079125]; RAB3B (BioGRID) [PMID 34079125]; RAB4A (BioGRID) [PMID 34079125]; RAB5A (BioGRID) [PMID 34079125]; RAB5C (BioGRID) [PMID 34079125].
TOR1AIP1 interacts with RAB7A (BioGRID) [PMID 34432599]; RAB9A (BioGRID) [PMID 34079125]; RAC1 (BioGRID) [PMID 31871319]; RAC2 (BioGRID) [PMID 31871319]; RAC3 (BioGRID) [PMID 31871319]; REEP5 (BioGRID) [PMID 34079125]; RET (IntAct/BioGRID) [PMID 35384245]; RHBDD1 (BioGRID) [PMID 31177093]; RHBDF2 (BioGRID) [PMID 31177093]; RHOA (BioGRID) [PMID 31871319]; RHOC (BioGRID) [PMID 31871319]; RHOD (BioGRID) [PMID 31871319]; RHOF (BioGRID) [PMID 31871319]; RHOG (BioGRID) [PMID 31871319]; RHOJ (BioGRID) [PMID 31871319]; RHOT2 (BioGRID) [PMID 32877691]; RIF1 (BioGRID) [PMID 22939629]; RMDN3 (BioGRID) [PMID 32877691]; RND2 (BioGRID) [PMID 31871319]; RNF43 (BioGRID) [PMID 34702444]; RPN1 (BioGRID) [PMID 34079125, 35271311]; RPN2 (BioGRID) [PMID 34079125, 35271311]; S100A16 (BioGRID) [PMID 22939629]; SCARNA22 (BioGRID) [PMID 22751105]; SEC61B (BioGRID) [PMID 32788342, 34079125].
TOR1AIP1 interacts with SEC62 (BioGRID) [PMID 34079125]; SEC63 (BioGRID) [PMID 33957083]; SEPTIN9 (BioGRID) [PMID 22939629]; SLC25A46 (BioGRID) [PMID 32877691]; SLFN11 (BioGRID) [PMID 33536335]; SNW1 (IntAct) [PMID 32814053]; SPATS1 (IntAct) [PMID 32814053]; SSR1 (BioGRID) [PMID 34079125]; ST7 (BioGRID) [PMID 29395067]; STIM1 (BioGRID) [PMID 34079125]; STT3B (BioGRID) [PMID 35271311]; STX4 (BioGRID) [PMID 34079125]; STX6 (BioGRID) [PMID 34079125]; STX7 (BioGRID) [PMID 34079125]; SYNCRIP (IntAct/BioGRID) [PMID 30021884]; SYNE3 (BioGRID) [PMID 34079125]; SYVN1 (BioGRID) [PMID 31056421]; TCTN1 (IntAct/BioGRID) [PMID 26638075]; TCTN2 (IntAct/BioGRID) [PMID 26638075]; TCTN3 (IntAct/BioGRID) [PMID 26638075]; TERF2 (IntAct/BioGRID) [PMID 21044950]; TERF2IP (IntAct/BioGRID) [PMID 21044950]; TGOLN2 (IntAct/BioGRID) [PMID 29568061, 35696571]; TIPARP (BioGRID) [PMID 35439318]; TMEM106B (BioGRID) [PMID 33545068].
TOR1AIP1 interacts with TMEM17 (IntAct/BioGRID) [PMID 26638075]; TMEM216 (IntAct/BioGRID) [PMID 26638075]; TMEM237 (IntAct/BioGRID) [PMID 26638075]; TMEM67 (IntAct/BioGRID) [PMID 26638075]; TMPO (BioGRID) [PMID 34079125]; TMT1A (BioGRID) [PMID 34079125]; TOR1A (IntAct/DIP/BioGRID) [PMID 15767459, 19651773, 20457914, 20861018, 23569223, 25352667]; TOR1B (IntAct/DIP) [PMID 20457914, 23569223]; TOR2A (IntAct/DIP) [PMID 20457914]; TOR3A (IntAct/DIP) [PMID 20457914]; TRIM67 (BioGRID) [PMID 36215168]; TUBB2A (BioGRID) [PMID 33961781]; TXN (IntAct/BioGRID) [PMID 26496610, 33961781]; UBQLN2 (BioGRID) [PMID 30442662, 33277362]; USP1 (IntAct/BioGRID) [PMID 26496610]; VAPA (BioGRID) [PMID 34079125]; VIRMA (BioGRID) [PMID 29507755]; ZNF296 (IntAct) [PMID 32814053]; ZRANB1 (BioGRID) [PMID 35944360].
TOR1AIP1 is in a complex with TOR1A (CORUM) [PMID 15767459].